Gene list: embryonic axis specification (GO:0000578)
Species: Danio rerio
Database: FishEnrichr library GO Biological Process GeneRIF Predicted zscore
Set type: genes predicted for the term from their co-expression with genes already linked to it

Genes (123):
etv4, smarca4a, tjp3, hdac1, rarab, hcfc1a, slc16a3b, vrtn, tdgf1, cdk2, pard6gb, gpc4, atp2b1a, mych, tnpo2a, cyp11a1.1, arf5, ncapd2, cxcr4a, itga5, porcnl, gar1, smad5, gdf9, ezh2,
cdc25b, ccnd1, asb11, amotl2a, foxh1, her5, sox3, racgap1, ttk, bmp2b, irag2, pip5k1aa, snu13b, chd8, esco2, snai1a, gna13b, utp25, avd, cnot8, desi2, micall2a, tmprss4a, vangl2, pou5f3,
vox, brd2a, elavl1a, ctnnb2, cyp26a1, cdh1, ssrp1a, snw1, her7, pias4a, id1, rbpja, aspm, metap2b, ccnb2, sox19a, slc43a1a, aurka, cdk9, tp53, cdt1, apela, rac1a, sox11b, fbl,
unga, ror2, gdf3, tbp, ctnna1, ctcf, dkc1, dhx16, ncaph, uhrf1, nipblb, plrg1, ajuba, dtl, foxa3, ryk, sp5l, nanog, cenpw, ddx39ab, sox19b, vgll4l, stm, ccne1, mapk14a,
slc16a1b, anln, sall4, lnx2b, sae1, pak4, ccnb1, gspt1l, wnt11, akap12b, prmt6, sass6, fgfr1a, eif4ebp3l, pcna, epb41l5, nucleolin, chd7, tor1, tbx16, nolc1, dvl2, plk1
